Disease: Adenocarcinoma
Species: Homo sapiens
Database: DisGeNET, all sources
UMLS: C0001418
Class: Neoplastic Process

Score 0.3 or more (116):
TP53, PTGS2, APC, CCND1, BCL2, CDKN2A, CTNNB1, EGF, EGFR, ERBB2, ESR1, ESR2, GAST, CXCL8, KRAS, MET, MUC2, MYC, PCNA, PGR, PIK3CA, PPARG, PTEN, STAT3, STK11,
TGFB1, TNF, VEGFA, TP63, RASSF1, KRT20, RUNX3, MKI67, PLAU, ARID1A, KDR, MSLN, MTOR, NFKB1, SOD2, SPP1, BIRC5, IL1B, OGG1, PRKD1, NR1I2, CYP2A6, CYP19A1, DAPK1, GPX3,
MMP14, PYCARD, CYP2E1, FGF9, HOXA10, PTGER1, RARB, STAT5A, AZGP1, CEACAM1, CASP8, CCN2, DNMT1, EFEMP1, IFNA1, PTPN11, UGT2B17, PLCE1, ALOX5, APOA1, APOE, CA2, DDR1, CDKN1C, CKB,
CYP26A1, ENO1, HSPD1, ID3, KCNQ1, KRT8, NPPA, PHB1, SERPINA1, PRL, TCF7L2, TPM3, TNFRSF10A, SELENBP1, CYP7B1, GKN1, ABL1, ALOX12B, CA1, ACE, EEF2, GAGE1, GRB7, HSPA8, KMT2A,
MPP1, NOS3, PAWR, PGAM1, ROBO1, SMARCC1, SYCP1, TYRP1, NCOA3, RAMP2, GMPR2, GHRL, KMT2C, HRH4, FAT4, VTI1A

Score 0.1 to 0.3 (100):
- SPHK1 (sphingosine kinase 1)
- ANGPT2 (angiopoietin 2)
- LTA4H (leukotriene A4 hydrolase)
- AFP (alpha fetoprotein)
- AKT1 (AKT serine/threonine kinase 1)
- ALDH1A1 (aldehyde dehydrogenase 1 family member A1)
- ALK (ALK receptor tyrosine kinase)
- KLK3 (kallikrein related peptidase 3)
- AR (androgen receptor)
- BRCA1 (BRCA1 DNA repair associated)
- BRAF (B-Raf proto-oncogene, serine/threonine kinase)
- CAV1 (caveolin 1)
- CD44 (CD44 molecule (IN blood group))
- CDH1 (cadherin 1)
- CDKN1B (cyclin dependent kinase inhibitor 1B)
- CDX2 (caudal type homeobox 2)
- CEACAM5 (CEA cell adhesion molecule 5)
- CEACAM3 (CEA cell adhesion molecule 3)
- CEACAM7 (CEA cell adhesion molecule 7)
- CHGA (chromogranin A)
- NQO1 (NAD(P)H quinone dehydrogenase 1)
- ERCC1 (ERCC excision repair 1, endonuclease non-catalytic subunit)
- ERG (ETS transcription factor ERG)
- FGF2 (fibroblast growth factor 2)
- FGFR1 (fibroblast growth factor receptor 1)
- FHIT (fragile histidine triad diadenosine triphosphatase)
- FOLR1 (folate receptor alpha)
- GNAS (GNAS complex locus)
- GSTM1 (glutathione S-transferase mu 1)
- GSTP1 (glutathione S-transferase pi 1)
- HIF1A (hypoxia inducible factor 1 subunit alpha)
- HRAS (HRas proto-oncogene, GTPase)
- IGF1 (insulin like growth factor 1)
- IGF2 (insulin like growth factor 2)
- IL6 (interleukin 6)
- IL9 (interleukin 9)
- KRT7 (keratin 7)
- RPSA (ribosomal protein SA)
- EPCAM (epithelial cell adhesion molecule)
- SMAD4 (SMAD family member 4)
- MGMT (O-6-methylguanine-DNA methyltransferase)
- MLH1 (mutL homolog 1)
- MMP2 (matrix metallopeptidase 2)
- MMP7 (matrix metallopeptidase 7)
- MMP9 (matrix metallopeptidase 9)
- MRC1 (mannose receptor C-type 1)
- MSH2 (mutS homolog 2)
- MT-CO2 (mitochondrially encoded cytochrome c oxidase II)
- MUC1 (mucin 1, cell surface associated)
- MUC4 (mucin 4, cell surface associated)
- MUC5AC (mucin 5AC, oligomeric mucus/gel-forming)
- MUC6 (mucin 6, oligomeric mucus/gel-forming (gene/pseudogene))
- NME1 (NME/NM23 nucleoside diphosphate kinase 1)
- SERPINE1 (serpin family E member 1)
- ABCB1 (ATP binding cassette subfamily B member 1)
- PIK3CB (phosphatidylinositol-4,5-bisphosphate 3-kinase catalytic subunit beta)
- PIK3CD (phosphatidylinositol-4,5-bisphosphate 3-kinase catalytic subunit delta)
- PIK3CG (phosphatidylinositol-4,5-bisphosphate 3-kinase catalytic subunit gamma)
- MAPK1 (mitogen-activated protein kinase 1)
- PSG2 (pregnancy specific beta-1-glycoprotein 2)
- PSMD7 (proteasome 26S subunit, non-ATPase 7)
- RET (ret proto-oncogene)
- ROS1 (ROS proto-oncogene 1, receptor tyrosine kinase)
- RPE65 (retinoid isomerohydrolase RPE65)
- S100A2 (S100 calcium binding protein A2)
- S100A4 (S100 calcium binding protein A4)
- SLC2A1 (solute carrier family 2 member 1)
- SOX2 (SRY-box transcription factor 2)
- TERT (telomerase reverse transcriptase)
- TFF1 (trefoil factor 1)
- TIMP1 (TIMP metallopeptidase inhibitor 1)
- NKX2-1 (NK2 homeobox 1)
- TTF1 (transcription termination factor 1)
- TYMS (thymidylate synthetase)
- UVRAG (UV radiation resistance associated)
- VIM (vimentin)
- SCLC1 (small cell cancer of the lung)
- LGR5 (leucine rich repeat containing G protein-coupled receptor 5)
- PROM1 (prominin 1)
- ARHGEF2 (Rho/Rac guanine nucleotide exchange factor 2)
- NAPSA (napsin A aspartic peptidase)
- RABEPK (Rab9 effector protein with kelch motifs)
- LANCL1 (LanC like glutathione S-transferase 1)
- EBNA1BP2 (EBNA1 binding protein 2)
- CKAP4 (cytoskeleton associated protein 4)
- SATB2 (SATB homeobox 2)
- SIRT1 (sirtuin 1)
- SMUG1 (single-strand-selective monofunctional uracil-DNA glycosylase 1)
- EML4 (EMAP like 4)
- CD274 (CD274 molecule)
- MIB1 (MIB E3 ubiquitin protein ligase 1)
- AZIN2 (antizyme inhibitor 2)
- ARMH1 (armadillo like helical domain containing 1)
- GADL1 (GAD like acidic amino acid decarboxylase 1)
- LIAT1 (ligand of ATE1)
- MIR205 (microRNA 205)
- MIR21 (microRNA 21)
- MTCO2P12 (MT-CO2 pseudogene 12)
- H3P28 (H3 histone pseudogene 28)
- H3P10 (H3 histone pseudogene 10)

Score below 0.1, mostly text-mined (2019):
ACTB, BRCA2, CYP1A1, EPHB2, FGFR2, HGF, IFI27, IGF1R, KIT, NFE2L2, NOTCH1, PSMD9, ZNRD2, DCTN6, TMED7, TICAM2, TMED7-TICAM2, H3P23, CASP3, CDK2, CLDN4, CLDN3, DCC, GLI1, HSPB1,
IGFBP3, STMN1, MDM2, NOS2, CCL2, SST, XRCC1, PAX8, LINC01194, JAG1, ANXA2, CDKN1A, CLDN7, DPYD, ETV1, FLT4, FOLH1, FOLR2, GSTT1, MSH6, HSPB2, IL10, INSM1, KRT5, ABCC1,
MSH3, CEACAM6, RAF1, SDC1, FSCN1, AURKA, TGFBR2, TIMP3, TLR4, MIA, TNFSF10, HSPB3, AGR2, TBC1D9, CADM1, DKK3, HPGDS, MIR375, ASCL1, BAX, BSG, CA9, COL4A5, CTNND1, TYMP,
EPAS1, FOXM1, FN1, GABPA, SFN, HSPA5, IFNG, KIF5B, MMP1, NTRK1, PDCD1, SERPINB5, PLAG1, PTGER4, RELA, S100A9, SMARCA4, TMPRSS2, CXCR4, SQSTM1, CLDN2, MTA1, LAT, MUC16, SLCO6A1,
GSTK1, MIR126, MIR27A, MIR31, ALB, STS, CALB2, CCK, CDH17, MAPK14, CTSD, DSG3, DUSP6, E2F1, ENO2, ERBB3, ERCC2, EZH2, F3, GATA3, GATA6, GPC3, HMGA1, FOXA1, LEP,
LGALS3, LMNA, MAD2L1, MTHFR, MXI1, NOS1, NRAS, PROS1, SATB1, SPARC, TGM2, TP73, TSC1, SCGB1A1, WNT5A, SLC7A5, DYNLL1, EIF3A, CLDN1, DCLK1, NPEPPS, WIF1, AMACR, PSAT1, FBXW7,
SLC12A9, PPP1R2C, SLC2A10, COPD, AGER, AHR, ANXA1, APEX1, XIAP, FAS, AREG, CAT, RUNX2, CCNE1, CDH13, CFL1, CFTR, CLU, KLF6, CRK, CSF1, CTAG1B, CYLD, DPT, EGR1,
EIF4E, ELAVL1, ELF3, ETS1, FASN, FGFR3, VEGFD, GATA4, GTF2H1, HMOX1, HNF4A, HSP90AA1, HTC2, ICAM1, IL4, IL11, IL17A, IDO1, INSR, PDX1, LGALS4, TACSTD2, MDM4, MME, MT-CO1,
MUC3A, NCAM1, NOTCH2, NOTCH3, NTRK3, NTS, PECAM1, PIP, PLG, MAPK3, PTGS1, S100A1, S100A11, S100B, SAI1, SERPINB3, SFTPB, SI, SOX4, SPINK1, SYP, TGFA, TGFBI, THBS1, TIMP2,
VEGFC, VHL, XBP1, XPC, USP7, TNFRSF25, SLC16A4, SLC16A3, EBAG9, ZBED1, PDLIM7, GRAP2, NET1, CIB1, PDPN, KHDRBS1, HPSE, ZHX2, TRAM1, NUP62, PDCD4, ADGRE2, DCTN4, CLDN18, IMP3,
AKR1B10, ARHGAP24, CTAG1A, IS1, MIR22, MIR34A, HPP1, NAT2, ADAM8, AKT2, ALOX15, ANG, ANPEP, BIRC3, AQP1, ATM, ATP2A3, BMI1, BUB1, BUB1B, CALCA, CALR, CCKBR, CCND2, ADGRE5,
CMA1, CCR7, COL11A1, CSF2, CTLA4, CYP1A2, CYP1B1, CYP2D6, DDC, DMBT1, DNMT3B, CTTN, ETS2, ETV4, F2R, F2RL1, FGF3, FKBP4, FOXO3, NR5A2, GALNT3, GAPDH, GJB1, GUCY2C, HGD,
NRG1, HIC1, HLA-A, HMGB1, IGFBP7, ITGA6, ITGA3, ITGB1, ITGB3, KISS1, KRT18, KRT19, LAMC2, LCN2, LDHB, MCC, MCL1, MEN1, MMP13, MSI1, MSR1, MST1R, MUTYH, MYCN, NEU1,
YBX1, NTSR1, SERPINB2, PAK1, PDGFA, PDGFRA, PGF, PIGR, PKM, PODXL, POU5F1, KLK7, KLK6, PTCH1, PTK2, PTMA, RAD51, REG1A, RRM1, S100P, SCD, SCN1A, CXCL12, SLC1A5, SLC2A3,
SLC16A1, SNAI2, SMARCA2, SOD1, SOX9, SRC, ST14, SYT1, TFF2, TGFB2, TGFBR1, HSP90B1, TWIST1, UCHL1, VDR, WT1, XRCC3, LEPQTL1, AIMP2, PSCA, FOSL1, HMGA2, BAP1, LTBP4, IFITM1,
SOCS1, CFLAR, MBD2, GPRC5A, NEURL1, KEAP1, SCO2, TUBB3, NDRG1, NDC80, AHSA1, POSTN, UBE2C, ANXA10, PALLD, DICER1, PRAME, RNF19A, POLDIP2, PHGDH, NOX1, MCAT, MCTS1, GDE1, ACSL5,
RETREG1, SALL4, INTS2, MUC3B, COP1, GORASP1, WNK1, SLC52A2, VTCN1, CD276, CLPTM1L, MAP1LC3B, IL33, NACC1, CD109, MUC17, PWAR1, MAGEB6, MIR106A, MIR146A, MIR155, MIR192, MIR203A, MIR210, MIR223,
MIR224, MIR486-1, SFTPA1, MUC5B, GAEC1, CD24, TMX2-CTNND1, NAT1, ACP3, ADH5, ADM, ADRB2, AGTR1, ALDH1A3, AMELX, AMHR2, ANXA5, ANXA7, APRT, FASLG, AQP3, RHOA, ATOH1, ATRX, AXL,
BCHE, BCL2L1, BID, BMP7, BNIP3, CA8, CALCR, CAMP, CASP9, CCKAR, CD9, CD28, CD80, CD34, CD40, CD40LG, CD63, CD68, CDC25A, CDH3, CDK4, CDX1, CEL, CEACAM4, CISH,
CKS1B, CCR5, ABCC2, COL4A6, CRP, CRYZ, CSF1R, CSNK2A2, CSTA, CTSB, CTSE, CX3CR1, CYP2A13, CYP24A1, CYP27B1, DAB2, DAG1, DECR1, DHCR24, DPP4, SLC26A3, E2F4, ELANE, MARK2, PTK2B,
FAP, FGF1, FGF7, FGF8, FKBP5, FOS, FUS, GCG, GCNT1, GGT1, GHRH, GLI3, GNA12, GPER1, FFAR2, GRN, NR3C1, GRP, GSK3B, GSN, GSR, GSTA1, GSTM3, GUCA2A, HDAC1,
HLA-G, FOXA2, HOXA1, HOXA5, HPGD, HES1, HSD11B1, IDH1, IFN1@, IFNA2, IFNA13, IFNA17, IGFBP1, IGFBP2, IGFBP4, IGFBP5, CCN1, IL6ST, IL18, ILK, ING2, INHA, IRF1, ITGAE, ITGB4,
JAK1, JUN, KCNH2, KRT15, KRT17, LAMA3, LDHA, LOXL2, LPL, LUM, LYZ, MARCKS, SMAD2, MAL, MAOA, MCM2, MCM5, MDK, MFAP1, CD99, MMP3, MMP12, MST1, MTAP, MYCL,
MYOD1, NFIB, NFKBIA, NFYA, GNE, NOTCH4, NPC1, DDR2, OPA1, SLC67A1, OTX1, OTX2, P2RX7, PEBP1, PAEP, PRDX1, PAX2, PITX1, PLA2G2A, PLA2G4A, PLAGL1, PLK1, PMS2, PPARD, MAP2K1,
MAP2K7, PRLR, PSEN2, PTHLH, PTK7, PTMAP4, RAC1, RARA, RASA1, RB1, RPL10, RPL36A, RRM2, S100A6, SAFB, SERPINB4, CXCL5, SEL1L, SELE, SFRP1, SFTPC, SFTPD, SHBG, SHH, ST6GAL1,
SIX1, SKP2, SLC3A2, SLPI, SMARCB1, SSTR2, SSTR3, PRDX2, TFAP2A, TG, TGFBR3, THBS2, TLR1, TNFRSF1A, CRISP2, TSC2, TTR, TXN, UBC, VAV1, VCAM1, VIP, WNT11, XPA, XRCC5,
SEMA3B, PDHX, PLA2G10, RECK, DYRK2, BECN1, ABCC3, TNFSF9, ADAM15, TNFRSF6B, TNFRSF10B, IQGAP1, NRP1, CCNB2, SLC28A1, AURKB, RAB11B, PPIG, ADIPOQ, ABCG2, PTGES, BCAR1, MAGI2, KIF14, THOC1,
TSPAN1, CHST4, CDK2AP2, LAMTOR5, PRDX4, NPRL2, IGF2BP1, CHL1, NES, PLK2, CYSLTR1, SUB1, METAP2, RIPK3, RPP14, PTP4A3, DKK1, EPB41L3, SYNE1, PADI4, TMEFF2, SPDEF, BRMS1, PALD1, BHLHE22,
SGSM3, SLCO1B3, LAMTOR2, SETD2, F11R, FOXP3, ADIPOR1, SH3GLB1, ANGPTL4, TLR7, SF3B6, SPA17, ERRFI1, SOX18, XAF1, SLC52A1, ANO1, TMPRSS4, PMEPA1, CHPT1, CTNNBIP1, ACKR3, PDXP, CIP2A, HHIP,
CSMD1, S100PBP, CDCP1, TRPM8, NOX5, NANOG, DHDDS, MAGED4B, REG4, PPP1R1B, SPZ1, CCDC54, SACK1A, SFXN1, OCIAD2, CKS1BP7, ZNF582, CREB3L4, DDX53, CADM4, PRSS55, CT83, H19, LYPD5, MIR132,
MIR141, MIR145, MIR148A, MIR150, MIR182, MIR183, MIR200A, MIR200B, MIR221, MIR25, MIR29B1, MIR29B2, MIR34C, MIR133B, MIR451A, POU5F1P3, POU5F1P4, SNORD118, MAGED4, POTEF, SFTPA2, MICA, H3P8, A1BG, SERPINA3,
ABO, ACAT1, ACR, ACP1, ACTG1, ACTG2, ACTN4, ACVR1B, ACVRL1, ADA, ADAR, ADCYAP1, ADCYAP1R1, ADH1C, ADH4, ADH7, ADK, ADORA2B, PARP1, AP2A1, AGT, NR0B1, AK2, ALDH2, ALDH1B1,
ALOX12, ALOX15B, AMFR, AMPD1, AMY1A, AMY1B, AMY1C, ANGPT1, ANXA4, APAF1, APBA1, APBA2, APOBEC1, APP, ABCC6, ARAF, ARG1, ARHGDIB, ARL2, ARRB2, ARSA, ATF4, ATP12A, ATP5F1B, AVP,
BAD, BAG1, BAGE, BAK1, BCL2L2, BDNF, CXCR5, BMP2, BMP4, DST, FOXL2, BRDT, ZFP36L1, BTF3, BTK, C1QBP, FMNL1, CA11, CALM1, CALM2, CALM3, CAPG, CASP2, CASR, RUNX1,
CBFB, CBR1, CBS, KRIT1, CCNA2, CCNB1, CCND3, CD3E, MS4A1, MS4A3, CD86, CD38, CD47, CD59, CD151, CDA, CDK1, CDC5L, CDC6, CDH2, CDH10, CDH12, CDK6, CDKN2B, CES1,
CHI3L1, CHRM3, CHRNA4, CHRNA5, CHRNB4, CHUK, CLIC1, CCR4, LTB4R, CNTN1, COL1A2, COL3A1, COL17A1, COMT, MAP3K8, COX7A1, COX8A, CPB2, CRABP2, CREB1, ATF2, CREBBP, CREM, CRHR1, CRMP1,
CSE1L, CTNND2, CTSK, CTSL, CTSZ, CXADR, CYP3A4, CYP11B2, CYP17A1, CD55, DAXX, AKR1C2, DDT, DDX3X, DEFA1, DEFA5, TIMM8A, GSDME, DLD, DMP1, ATN1, DSC1, DSC2, DSC3, DSP,
HBEGF, DUSP1, DUSP2, DVL1, E2F2, E2F3, ECT2, LPAR1, EEF1A2, EEF1B2P2, EEF1G, EFNA1, EFNB1, EPHA2, EIF4EBP1, EIF5A, EMX2, EN2, ENG, EP300, EPHA3, EPHA4, EPHX2, EPO, EPOR,
ERBB4, EREG, EYA4, ERCC4, ERCC5, ESA4, ESRRA, ESRRG, ETFA, ETV6, EXT1, EYA2, FAAH, FABP4, FABP3, FANCC, FANCD2, ACSL4, FANCG, FAU, FBN2, FCGR3A, FCGR3B, FDFT1, FGF5,
FGF13, FGFR4, FOXF1, FOXC2, FOXO1, FLT1, FLT3, FPR1, FRA16D, FRZB, FUT4, FYN, G6PD, XRCC6, GALNS, GDF9, GFAP, B4GALT1, GH1, GHR, GHRHR, GIP, GJA1, GCLC, GCLM,
GLI2, GLP1R, GLS, GOT2, GPC1, CXCR3, GPR39, GRK5, GPT, GPX1, GPX4, GRIA2, GRM1, GRM3, PDIA3, GSS, GTF2H4, GUCA2B, GYPA, H2AX, HABP2, HAGH, HAS1, HAS2, HAS3,
HBE1, HDAC2, HDGF, CFH, HGFAC, HLA-C, HLA-DQA1, HLA-DQB1, HMGCR, HNRNPU, HOXA4, HOXA7, HOXA9, HOXA11, HOXB@, HOXB7, HOXD@, HP, HSD17B1, HSPA1A, HSPA1B, HSPA2, HSPA4, HSPA9, HSPE1,
TNC, ID1, ID4, IDH2, IFNGR1, IGBP1, IGF2R, IGFBP6, IGKC, IGSF1, IHH, IKBKB, IL1A, IL1RN, IL5, CXCR2, IL11RA, IL12B, IL13, IL15RA, TNFRSF9, ING1, INHBA, INS, EIF3E,
IRF3, IRS1, ITGA2, ITGA4, ITGAL, ITGAV, ITGB2, EIF6, JAG2, JAK2, CD82, KCNJ3, KLK2, KLC1, KIFC1, KRT4, KRT6A, KRT13, KRT14, KRT16, KRT81, L1CAM, LAG3, LAMB1, LAMP1,
LBR, LDLR, LIG4, LNPEP, LOX, LPA, LRP1, LTA, LYN, MXD1, SMAD1, SMAD3, SMAD7, MAGEA1, MAGEA2, MAGEA4, MAS1, MAT1A, MAT2A, MAX, MB, MBD1, MCAM, CD46, ME1,
MECP2, MEF2C, MAP3K5, SCGB2A2, KITLG, MGP, MIF, MMP8, MMP17, MMP19, CD200, MPO, MRE11, MSMB, MSN, MSRA, MT1B, MT3, MT-ATP6, MTR, MUC7, MYB, MYH9, NAGLU, NAIP,
RPL10A, NFKB2, NGF, NGFR, NHLH1, NNAT, NME2, NOP2, CCN3, NPAS2, NRL, NT5E, NTRK2, ROR1, ROR2, NR4A2, ODC1, OLR1, OPCML, OPRD1, ORM1, P2RX4, P2RX5, PA2G4, PAM,
PRKN, PAX1, PAX5, PCCA, PCCB, PDCD2, PDE3A, PDE4D, PDGFRL, PDGFRB, PDK2, PDYN, SERPINF1, PENK, PFKFB3, PFKM, PFKP, PFN1, PGD, SERPINE2, PIM1, PIK3R1, PIK3R2, PITX2, PKP1,
PKP2, PLA2G1B, PLAT, PLAUR, PLCB2, PLCB3, PLCB4, PLCG1, PLEC, PLXNA1, PLXNB1, PML, PMP22, POMC, PON1, POR, POU3F2, PPA1, PPARA, MED1, PPM1A, PPP1R1A, PPP2CB, PTPA, PRKAA1,
PRKAA2, PRKAB1, PRKCI, PRKCZ, MAPK7, MAP2K2, MAP2K5, PRNP, TMPRSS15, KLK10, PSEN1, PSME2, PSPH, PTGER2, PTGER3, PTGFR, PTGIS, PTK6, PTMS, PTN, QSOX1, PTPRB, PTPRF, PTPRJ, PTPRZ1,
PVR, NECTIN1, PXN, PYGB, RAD21, MOK, RAD52, RARG, PLAAT4, RBBP6, RBL2, RBP1, RECQL, REN, TRIM27, RFX1, RGS1, RNASE3, SNORD15A, ROCK1, RORA, RPL17, RPS23, RREB1, RTN1,
S100A7, S100A8, S100A10, SAA1, SAA2, SAT1, SCN7A, SCT, SCTR, CCL1, CCL3, CCL5, CCL16, CCL17, CCL21, CX3CL1, SDHB, MAP2K4, SFPQ, SFRP2, SFRP4, SFRP5, SRSF5, TRA2B, SHMT1,
SIX3, SLC2A4, SLC4A1, SLC5A1, SLC5A2, SLC5A5, SLC6A3, SLC6A8, SLC12A1, SLC12A2, SLC18A1, SLC19A1, SMARCA1, HLTF, SMO, SNAI1, SNAP25, SNCA, SOAT1, SOX11, SPINT1, SPOCK1, SPRR1B, SPRR3, SSTR1,
SSTR4, SSTR5, SS18, ST13, STAT1, STAT5B, STAT6, STIM1, AURKC, TBXT, TAGLN, TBX1, TBP, TCF4, HNF1B, TCF21, TCN1, TCP1, TRG, DYNLT2, TMBIM6, TEK, TERC, TFF3, LEFTY2,
THBS4, THRB, THY1, KLF10, TK1, TKT, TLR2, TLR3, TLR5, CLDN5, CLEC3B, TNFRSF1B, TNNC1, TNNI3, TOP2A, TPI1, TPTE, TRAF1, TRG-CCC1-1, TRG-GCC2-6, TRG-TCC1-1, CCT3, TRIO, TRPM2, TSG101,
TSHR, TXNRD1, TYRO3, U2AF1, UBE2I, UBE2N, UCN, UCP2, UGT1A, UGT8, COL14A1, UPK2, UQCRFS1, USF1, USF2, KDM6A, VIPR1, VRK1, VTN, WARS1, LAT2, CORO2A, WNT1, WNT8B, XBP1P1,
XRCC2, XRCC4, YES1, ZFY, ZNF124, TRIM25, PTP4A1, SCG2, DEK, TFEB, TFPI2, ARHGEF5, CCDC6, ADAM12, CUL5, PTP4A2, MFAP5, KMT2D, FXR1, GPR68, ANP32A, ST8SIA2, MLRL, NRIP1, GATD3,
DVL1P1, USP9X, RBM10, TKTL1, EPX, AXIN1, PLA2G6, SPOP, SRPX, RASAL1, DOC2A, CUL2, CNTNAP1, DGKZ, BARX2, API5, KHSRP, PRKRA, TNFSF11, CDK13, PSMG1, RFXANK, AOC3, AKR1C3, PDE5A,
TNKS, IRS2, HYAL2, B3GALT1, RIPK1, TNFSF13, ADAM9, CD164, FADD, TNFRSF10C, FGF18, INPP4B, CES2, NRP2, GGH, CCN5, CCN4, APLN, IER3, ARHGEF7, BCL10, MBD4, SKAP2, MGAM, SOCS3,
SPAG9, DOK2, ARTN, NFS1, CLDN6, USP8, RGN, SMC3, ARHGEF1, CBFA2T2, ATG12, DYRK1B, EXO1, TMSB10, SLC16A7, SLC33A1, ZMYM4, XPR1, PTTG1, IL32, CD83, KLF4, TRIP13, TRIP10, NHERF2,
KL, NRXN3, LPXN, CHST2, EIF2AK3, FHL5, HAND2, ATG5, ROCK2, GAL3ST1, CXCL14, CHD1L, GTF2IRD1, CLOCK, APOBEC3B, CARTPT, RIN1, KLK4, CLCA2, ISG15, EIF5B, PHF14, KDM4A, HDAC9, SETD1A,
KMT2B, HDAC4, PCLAF, RASSF2, SPATA2, MELK, ZEB2, PAN2, MFN2, MVP, NR1H4, CASP8AP2, ABI1, ZBTB33, FRAT1, DNAJB6, ABCF2, EDIL3, ACTR3, RAD50, LRPPRC, FRY, TRAP1, NAMPT, PDZK1IP1,
ATP6AP2, TENM1, RBM5, CTDSPL, PAK4, B3GALT5, CRISP3, AKR1A1, CNPY2, RACK1, PIAS3, YAP1, SPON2, PRMT5, PGRMC2, TACC3, CAP1, DEAF1, ATG7, GLRX3, ANP32B, IFITM2, CDC42EP3, IGF2BP3, SPINT2,
DLL3, PTGES3, STAG2, MAP3K2, PLAC1, AHCYL1, SEPTIN9, HSPH1, NOXA1, PGRMC1, SLC26A1, ADAM28, SMR3B, BRD8, RALBP1, TMED2, RAB40B, RAB32, IGAD1, COPS5, IL24, VAX1, OGFR, SOX30, RCAN3,
CORO1A, NUDT6, PSIP1, LZTS1, PTENP1, CHEK2, POLI, KLK8, AKAP13, DUSP10, RPL35, GALNT6, PARK7, ACOT7, TUSC2, MGLL, LMTK2, RPH3A, KLRK1, ATF6, SIRT2, ACIN1, PLCH1, KDM4B, PEG10,
PHF8, RGL1, LARP4B, JMJD6, PLCB1, PHLPP1, PPP1R13B, UFL1, SIRT4, COMMD3, HEY1, CBX5, CBX7, HEY2, ANP32CP, SEC14L2, CHST5, PRG1, CASP14, ARFIP2, TRIM29, PRKD3, IL17RA, TNFAIP8, KLK5,
PRKD2, RCHY1, NELFB, CLIC4, WWTR1, KRT23, SNED1, KLK13, DCAF4, EPC2, PLA2G2D, CNNM4, INTS6, MYEOV, GREM1, CKAP2, ATP2C1, PELP1, ANKRD1, PPA2, LAMP3, FOXP1, BBC3, DKK4, INTU,
IL17B, SRPX2, CRCP, CDH20, TRIB2, REM1, DROSHA, SLC39A3, NOP53, FSCN3, HUNK, ERVW-1, POLR1H, CTAG2, STOML2, KLK14, KLK12, RRM2B, PLA2G3, DUOX2, NOX4, IL22, ANO7, PNPLA8, STMN3,
TXNDC12, APH1A, ZDHHC9, A4GNT, ING4, JPT1, EGFL7, LEF1, BPIFA1, TNFRSF12A, ZBTB7A, WT1-AS, ZMYND10, MAGEC2, GULP1, DCDC2, LIMA1, ISYNA1, GTSE1, NBAS, RTEL1, CDK12, IL17D, PTOV1, DUOX1,
A4GALT, C21orf58, FAM3B, TLR9, DCUN1D1, SMOX, ING3, DLL4, TRIM44, PPP1R12C, TRPM7, SIDT1, RNF43, MKS1, NSD3, AKIRIN2, MAP1S, PACC1, ZNF654, LAPTM4B, TRPV6, KLK15, ITLN1, RAB20, NLRP2,
HIF1AN, KDM4D, NSUN5, CCDC88A, TENM3, ATF7IP, CHFR, ZNF415, ADCY10, CAND1, KMT2E, SULF2, MYDGF, DIABLO, SLC2A4RG, RAD18, C1GALT1, LXN, OTUD7B, PNPLA2, RAB25, NUP107, RTN4, PELI1, CEMIP,
AICDA, S100A14, PPM1H, KIDINS220, MTA3, MAVS, MTUS1, KLHL1, RDH14, ANKRD36B, NGB, EVA1C, LGR6, ELOVL5, HPSE2, ALX4, ABCG4, SEMA4A, RHBDF1, SOX17, ZMAT3, GINS3, PINK1, MARCKSL1, GATM,
BOLL, FA2H, PRR15L, FSD1, BIRC7, PAGR1, CDC73, MUL1, ADIPOR2, LIN28A, PALB2, CAMKMT, RABEP2, LPCAT1, WLS, NAA25, PTGES2, CDK5RAP3, TET1, EPC1, CPEB4, ULBP1, TNKS2, PDCD1LG2, SRCIN1,
ITIH5, COL18A1, SLC38A1, APOLD1, VANGL1, SHARPIN, NUF2, SOX7, TEX101, MS4A8, YPEL3, FSD1L, CTTNBP2, TMPRSS13, EVA1A, ANTXR1, MINDY4, ING5, MIEN1, MAML2, SRRM4, SNORD35B, MAP1LC3A, KDM2B, ZNF577,
LINC00525, RIOX2, BAGE4, SNORD14B, SNORD14C, SNORD14D, SNORD14E, SLC45A3, LMLN, ABCC10, RHOT2, CTU1, STRADA, CRB3, FOXQ1, SAT2, TMEM54, UCN3, NLRP3, CARD16, STK11IP, KCTD12, GBP5, UHRF2, TNFRSF13C,
DNTTIP1, SCGB3A2, PRAP1, CYP2R1, NOXO1, MSI2, SLC43A2, AASDH, IL31RA, RAET1E, GATA5, ROMO1, OR2AG1, NLRP4, SIK1, GPBAR1, CCDC80, BTLA, MARVELD2, AGR3, CBLL2, RASSF6, PAOX, CRTC2, APOBEC3A,
GKN2, LIPH, FLCN, SAMD14, CCNY, TBCEL, ZEB1-AS1, ALKBH3, TMED4, SACK1B, IL27, RICTOR, CASC2, GK5, IL4I1, MAGI3, MAGEA2B, NEAT1, OR10A4, PGP, TUSC7, CAGE1, TRIM59, S100A7A, TAS2R64P,
RSPO2, EVX2, ACTBL2, MACC1, SOX2-OT, AMIGO2, USP17L2, ACF, USP17L9P, MIRLET7G, MIR100, MIR106B, MIR142, MIR15A, MIR17, MIR193A, MIR196A1, MIR200C, MIR214, MIR217, MIR23A, MIR23B, MIR29A, MIR96, MIR98,
MIR17HG, PIM3, PRKCQ-AS1, ZYG11A, POTEKP, MIR135B, MIR196B, CT45A1, MIR363, MIR511, MIR495, MIR193B, MIR498, MIR499A, MIR503, DEFA1A3, MIR483, POTEM, ANXA8, NCF1, GGTLC5P, NME1-NME2, MIR487B, MIR542, MIR625,
ANXA8L1, GGTLC3, DEFA1B, USP17L24, USP17L25, USP17L26, USP17L27, USP17L28, USP17L29, USP17L30, GGT2P, GGTLC4P, MIR938, MIR944, VPS9D1-AS1, SYCE1L, MIR1288, MIR1206, MIR1297, MIR1290, ALL2, HOTTIP, MIR642B, MIR3662, OCLN,
SNHG16, RPL17-C18orf32, COMMD3-BMI1, MIR499B, MIR4735, MED4-AS1, SYNPR-AS1, STEAP2-AS1, APOBEC3A_B, PGR-AS1, SATB1-AS1, LOC102723971, GATD3B, TP53COR1, LINC01614, PANCR, LOC110806263, H3P42, H3P47
